# Hyperthyroidism

Organism: Homo sapiens
Source: Enrichr library GeDiPNet 2023
Set type: genes associated with a disease
Resource: http://gedipnet.bicnirrh.res.in/

Genes (57):
- PTEN (phosphatase and tensin homolog)
- MT-TH (mitochondrially encoded tRNA histidine)
- PRDM11 (PR/SET domain 11)
- BTNL2 (butyrophilin like 2)
- MT-TW (mitochondrially encoded tRNA tryptophan)
- UFD1 (ubiquitin recognition factor in ER associated degradation 1)
- PDE10A (phosphodiesterase 10A)
- CAT (catalase)
- THRB (thyroid hormone receptor beta)
- MT-TQ (mitochondrially encoded tRNA glutamine)
- PON1 (paraoxonase 1)
- MT-CO3 (mitochondrially encoded cytochrome c oxidase III)
- MT-TS2 (mitochondrially encoded tRNA serine 2 (AGU/C))
- AQP1 (aquaporin 1 (Colton blood group))
- GSR (glutathione-disulfide reductase)
- CACNA1S (calcium voltage-gated channel subunit alpha1 S)
- COMT (catechol-O-methyltransferase)
- CARTPT (CART prepropeptide)
- PDE8B (phosphodiesterase 8B)
- HIRA (histone cell cycle regulator)
- GP1BB (glycoprotein Ib platelet subunit beta)
- SOD1 (superoxide dismutase 1)
- SOD2 (superoxide dismutase 2)
- AKT1 (AKT serine/threonine kinase 1)
- RREB1 (ras responsive element binding protein 1)
- MT-ND5 (mitochondrially encoded NADH dehydrogenase 5)
- FAM227B (family with sequence similarity 227 member B)
- ARVCF (ARVCF delta catenin family member)
- POLG (DNA polymerase gamma, catalytic subunit)
- MT-TL1 (mitochondrially encoded tRNA leucine 1 (UUA/G))
- MT-ND4 (mitochondrially encoded NADH dehydrogenase 4)
- SEC24C (SEC24 homolog C, COPII component)
- TMEM71 (transmembrane protein 71)
- PIK3CA (phosphatidylinositol-4,5-bisphosphate 3-kinase catalytic subunit alpha)
- MICOS10 (mitochondrial contact site and cristae organizing system subunit 10)
- RRM2B (ribonucleotide reductase regulatory TP53 inducible subunit M2B)
- POLR3A (RNA polymerase III subunit A)
- JMJD1C (jumonji domain containing 1C)
- MSTO1 (misato mitochondrial distribution and morphology regulator 1)
- MT-ND6 (mitochondrially encoded NADH dehydrogenase 6)
- SLC25A4 (solute carrier family 25 member 4)
- HLA-DRB1 (major histocompatibility complex, class II, DR beta 1)
- MT-TS1 (mitochondrially encoded tRNA serine 1 (UCN))
- GNAS (GNAS complex locus)
- FOXP3 (forkhead box P3)
- MT-ND1 (mitochondrially encoded NADH dehydrogenase 1)
- KCNJ18 (potassium inwardly rectifying channel subfamily J member 18)
- LINC00511 (long independently transcribed non-coding RNA 511)
- GPX1 (glutathione peroxidase 1)
- MT-CO2 (mitochondrially encoded cytochrome c oxidase II)
- TSHR (thyroid stimulating hormone receptor)
- TBX1 (T-box transcription factor 1)
- MT-TF (mitochondrially encoded tRNA phenylalanine)
- TWNK (twinkle mtDNA helicase)
- MT-CO1 (mitochondrially encoded cytochrome c oxidase I)
- PTCSC2 (papillary thyroid carcinoma susceptibility candidate 2)
- POLG2 (DNA polymerase gamma 2, accessory subunit)
